# HUT102

Organism: Homo sapiens
Source: Harmonizome dataset CCLE Cell Line Gene Mutation Profiles
Set type: cell line
Association: gene-cell line associations by mutation of gene in cell line
Measurement: gene mutation by hybrid capture sequencing

disease: lymphoma; mycosis fungoides (Cell Line Ontology, CLO_0004303)

Genes (95):
ACACA, ADAM17, ADAM28, ADGRG4, AKAP12, AKAP6, AKAP9, ALK, ATM, BCL3, BCR, BMP2K, CACNA1F, CATSPERB, CDK13, CEP43, CHD1, CIT, CLTCL1, CNTN6, CNTRL, CSNK1A1L, CTBP2, CYP3A4, DVL1,
EDN1, EPHA6, EPHB6, ESR2, ETV1, FES, FLI1, FSCB, GPHN, GRIA3, GUCY2C, HOXC13, ILK, ITPR2, KAT6B, KMT2C, MAF, MAML2, MAML3, MAP2K5, MAP3K1, MAP3K14, MAP3K5, MAPK10, MECOM,
MED13L, MIEN1, MSI2, MTMR11, NCAM1, NCOA3, NPAP1, NPR1, NPRL2, NR1H2, PAX3, PCM1, PDGFRA, PDK4, PIK3C2G, PLCG2, PLPP5, PML, PRKDC, RAPGEF2, RBPJ, REM1, RGL1, ROBO2, RPS6KA5,
SMG1, STAT5A, STK31, STK36, TCF21, TCL6, TET2, TLR3, TMEM123, TNKS2, TPH1, TPPP, TRIM42, TSHR, TTBK1, UBE3B, VEGFA, VEGFC, VPS13B, WLS
